Organism: Homo sapiens
Source: Enrichr library GO Biological Process 2026
Set type: genes annotated to a Gene Ontology biological process
Resource: http://www.geneontology.org/

Genes (64):
PHYH, ACAA2, HADH, LPIN2, ACADM, BDH2, AUH, FAAH, HADHA, HSD17B10, DECR1, ACAD11, ABHD1, ACOX1, MCAT, ACOT7, HACL2, GLYATL2, ADIPOQ, LPIN1, MTLN, ECI1, NUDT8, ECHS1, NUDT19,
CPT2, ACADL, CES1, ADTRP, ABHD3, PLA2G15, ECHDC1, HAO1, ECI2, ABHD2, PEX2, ACOT8, PPARD, SLC27A2, ACBD5, HSD17B4, ABCD2, ABCD4, HACL1, ACADS, MCEE, ABCD1, AIG1, ACAD10, ACAA1,
SLC25A17, CPT1A, ABCD3, NUDT7, PCCB, CROT, SCP2, CPT1B, HADHB, ECHDC2, PCCA, EHHADH, LPIN3, PEX13

Set: Fatty Acid Catabolic Process (GO:0009062)
